de novo centriole assembly involved in multi-ciliated epithelial cell differentiation (GO:0098535)
Homo sapiens, miEAA, GO Annotations indirect mature

microRNAs (17):
hsa-miR-1229-3p hsa-miR-15a-5p hsa-miR-16-5p hsa-miR-18a-3p hsa-miR-192-5p hsa-miR-197-3p hsa-miR-21-5p hsa-miR-215-5p hsa-miR-30b-5p hsa-miR-30c-5p hsa-miR-374b-3p hsa-miR-454-5p hsa-miR-5682 hsa-miR-585-5p hsa-miR-615-3p hsa-miR-877-3p hsa-miR-92b-3p
